negative regulation of type I interferon production (GO:0032480)
Homo sapiens, miEAA, GO Annotations mature

microRNAs (1):
hsa-miR-21-5p
